Set: Human astrovirus 1 Beijing/176/2006/CHN capsid protein
Species: Homo sapiens
Database: Enrichr library Virus-Host PPI P-HIPSTer 2020
Set type: human proteins that interact, or are predicted to interact, with a virus or viral protein
Resource: http://phipster.org/

Genes (11):
YWHAQ, TERF2, YWHAH, YWHAZ, GRB2, SFN, YWHAG, YWHAB, CDK2, NPM1, YWHAE
